Coxsackievirus A13 vp4
Homo sapiens, Enrichr library Virus-Host PPI P-HIPSTer 2020

Set type: human proteins that interact, or are predicted to interact, with a virus or viral protein
Resource: http://phipster.org/

Genes (12):
STAT3 UBC EGFR UBD VCAM1 NMT1 ATM SRC SQSTM1 GRB2 SUMO1 STAT1
